Organism: Gallus gallus
Source: miEAA, GO Annotations indirect mature

microRNAs (1):
- gga-miR-21-5p

microRNA set: negative regulation of JUN kinase activity (GO:0043508)
